Phenotype: normal protein level during exit from mitosis
Species: Schizosaccharomyces pombe
Database: PomBase single-locus phenotype annotations
Description: A cell phenotype observed in the vegetative growth phase of the life cycle in which the amount of protein measured in a cell during exit from mitosis is normal (i.e. indistinguishable from wild type). Total protein or a specific protein may be affected.
Identifier: FYPO:0004110
Synonyms: normal protein level during exit from mitosis during vegetative growth; normal protein level during mitosis to G1 transition; normal protein level during mitotic exit
Parent terms: is a normal protein level during vegetative growth

Genes whose perturbation gives this phenotype (1):
- srw1 (substrate-specific mitotic G1 APC coactivator Srw1/Ste9): srw1delta (deletion, Western blot assay) PMID:10921878
